Organism: Homo sapiens
Source: Harmonizome dataset GO Biological Process Annotations 2015
Set type: biological process

Genes (12):
- ALK (ALK receptor tyrosine kinase)
- BIRC2 (baculoviral IAP repeat containing 2)
- BIRC3 (baculoviral IAP repeat containing 3)
- IKBKE (inhibitor of nuclear factor kappa B kinase subunit epsilon)
- MAP3K14 (mitogen-activated protein kinase kinase kinase 14)
- NFKB1 (nuclear factor kappa B subunit 1)
- NFKB2 (nuclear factor kappa B subunit 2)
- PPP4C (protein phosphatase 4 catalytic subunit)
- REL (REL proto-oncogene, NF-kB subunit)
- RELA (RELA proto-oncogene, NF-kB subunit)
- RELB (RELB proto-oncogene, NF-kB subunit)
- RIPK3 (receptor interacting serine/threonine kinase 3)

Set: nik/nf-kappab signaling
The process in which a signal is passed on to downstream components within the cell through the NIK-dependent processing and activation of NF-KappaB. Begins with activation of the NF-KappaB-inducing kinase (NIK), which in turn phosphorylates and activates IkappaB kinase alpha (IKKalpha). IKKalpha phosphorylates the NF-Kappa B2 protein (p100) leading to p100 processing and release of an active NF-KappaB (p52). (Gene Ontology, GO_0038061)
Link: http://amigo.geneontology.org/amigo/term/GO:0038061
